acute-phase response
Homo sapiens, Harmonizome dataset GO Biological Process Annotations 2023

An acute inflammatory response that involves non-antibody proteins whose concentrations in the plasma increase in response to infection or injury of homeothermic animals. (Gene Ontology, GO_0006953)

Link: http://amigo.geneontology.org/amigo/term/GO_0006953
Set type: biological process
Association: gene-biological process associations from curated gene annotations
Measurement: association by literature curation

Genes (14):
AHSG, APCS, APOL2, CEBPB, CRP, EHHADH, IL22, IL6, IL6R, INS, ITIH4, MBL2, PLSCR1, SIGIRR
